microRNA set: NONHSAG018967
Species: Homo sapiens
Database: miEAA, NPInter mature

microRNAs (3):
hsa-miR-125a-3p hsa-miR-125b-5p hsa-miR-4319
